rhizomelic chondrodysplasia punctata type 1
Danio rerio, Alliance of Genome Resources disease annotations

A rhizomelic chondrodysplasia punctata that has material basis in autosomal recessive inheritance of homozygous or compound heterozygous mutation in the PEX7 gene on chromosome 6q23.3.

Identifier: DOID:0110851
Synonyms: CDPR; Chondrodystrophia calcificans punctata; PBD9; Peroxisome Biogenesis Disorder 9; RCDP1
Parent terms: is a rhizomelic chondrodysplasia punctata
Evidence codes: IEA electronic annotation

Associated genes (1):
- pex7 (peroxisomal biogenesis factor 7): implicated via orthology, IEA based on PEX7 (Hsa), Pex7 (Mmu)
